Organism: Rattus norvegicus
Source: Rat Genome Database disease ontology annotations
Evidence codes: ISO sequence orthology

Genes annotated directly (1):
- Rasgrp2 (RAS guanyl releasing protein 2): ISO from OMIM; ISO from ClinVar PMID:25741868

Disease: platelet-type bleeding disorder 18
A blood platelet disease characterized by autosomal recessive inheritance of mucocutaneous bleeding, prolonged and severe epistaxis, hematomas and bleeding after tooth extraction that has material basis in homozygous mutation in the RASGRP2 gene on chromosome 11q13.
Identifier: DOID:0111051
Synonyms: BDPLT18; bleeding disorder due to calcium- and DAG-regulated guanine exchange factor-1 deficiency; bleeding disorder due to CalDAG-GEFI deficiency; RASGRP2-related condition
Parent terms: is a autosomal recessive disease; is a blood platelet disease; is a Inherited Blood Coagulation Disease; is a Hemorrhage
